# tolerance induction to self antigen

Organism: Xenopus tropicalis
Source: Gene Ontology annotations
Aspect: biological process
Evidence codes: IBA biological aspect of ancestor

Tolerance induction directed at self antigens.

Genes annotated directly (1):
- lyn (LYN proto-oncogene, Src family tyrosine kinase): involved in, IBA

Identifier: GO:0002513
Parent terms: is a tolerance induction
